Organism: Mus musculus
Source: MSigDB 2026.2.Mm, Mammalian Phenotype Ontology

Members (102):
Grm5, Il6, Plat, Adra1d, Fyn, Homer1, Slc29a1, Nacc1, Slc6a3, Oprm1, Cckbr, Lrrk2, Nr4a2, Adra1b, Serpina6, Calca, Gpr88, Ntm, Pianp, Hdc, Sorcs2, Unc79, Crhr1, Atp1a3, Npy1r,
Cd81, Grk6, Tacr1, Gnaz, Oprl1, 7630403G23Rik, Gprin3, Chrm5, Scn4b, Dlg4, Hipk2, Drd2, Htr6, Gprasp1, Chrnb2, Oprd1, Drd4, Taok3, Slc18a2, Aqp4, Ppp1r14c, Adh1, Slc17a8, Drd1, Cdnf,
Pdlim5, Dtnbp1, Ppp1r9b, Grin1, Map6, Rps6ka5, Adgrl3, Prlhr, Taar1, Pomc, Penk, Trpv1, Mpdz, Cnr1, Per2, Oprk1, Nos1, Miat, Psmc5, Skap2, Zswim6, Slc6a1, Adcy2, Homer2, Cacna1b,
Rgs4, Prkar2b, Chrna4, Drd3, Gpr139, Apba1, Cyfip2, Drd5, Slc25a12, Adora2a, Wfs1, Aldh2, Gabrb1, Atp1a1, Clock, Alk, Tamalin, Ppp1r1b, Slc6a2, Ppp1r9a, Lmo4, Hnrnph1, Gm41261, Creb1, Gria1,
Taok2, Prkcg

Gene list: MP_ABNORMAL_BEHAVIORAL_RESPONSE_TO_ADDICTIVE_SUBSTANCE
any anomaly in the behavioral response induced by an addictive substance, such as induced hyperactivity or stereotypic behavior
Exact source: MP:0009748
